meiotic DNA double-strand break processing involved in reciprocal meiotic recombination
Sus scrofa, Gene Ontology annotations

The cell cycle process in which the 5' to 3' exonucleolytic resection of the DNA at the site of the break to form a 3' single-strand DNA overhang occurs resulting in double strand break formation and repair through a double Holliday junction intermediate.

Identifier: GO:0010705
Parent terms: is a meiotic DNA double-strand break processing; part of reciprocal meiotic recombination
Aspect: biological process
Evidence codes: IBA biological aspect of ancestor; IEA electronic annotation

Genes annotated directly (1):
- C1H14orf39 (chromosome 1 C14orf39 homolog): involved in, IBA; IEA
